Organism: Homo sapiens
Source: Enrichr library lncHUB lncRNA Co-Expression
Set type: genes whose expression correlates most with the named gene across public RNA-seq samples
Resource: https://amp.pharm.mssm.edu/lnchub/

Genes (100):
- A1BG (alpha-1-B glycoprotein)
- A1CF (APOBEC1 complementation factor)
- AADAC (arylacetamide deacetylase)
- ABCB4 (ATP binding cassette subfamily B member 4)
- ABCG5 (ATP binding cassette subfamily G member 5)
- ABCG8 (ATP binding cassette subfamily G member 8)
- ACOT12 (acyl-CoA thioesterase 12)
- ADH1A (alcohol dehydrogenase 1A (class I), alpha polypeptide)
- ADH4 (alcohol dehydrogenase 4 (class II), pi polypeptide)
- AFM (afamin)
- AGMO (alkylglycerol monooxygenase)
- AGXT (alanine--glyoxylate aminotransferase)
- ALB (albumin)
- AMBP (alpha-1-microglobulin/bikunin precursor)
- ANG (angiogenin)
- ANGPTL3 (angiopoietin like 3)
- APCS (amyloid P component, serum)
- APOA5 (apolipoprotein A5)
- APOC2 (apolipoprotein C2)
- APOC3 (apolipoprotein C3)
- APOC4 (apolipoprotein C4)
- APOC4-APOC2 (APOC4-APOC2 readthrough (NMD candidate))
- APOH (apolipoprotein H)
- ASGR1 (asialoglycoprotein receptor 1)
- ASGR2 (asialoglycoprotein receptor 2)
- C2 (complement C2)
- C4BPB (complement component 4 binding protein beta)
- C5 (complement C5)
- C6 (complement C6)
- C8A (complement C8 alpha chain)
- C8B (complement C8 beta chain)
- C8G (complement C8 gamma chain)
- CCL16 (C-C motif chemokine ligand 16)
- CFHR1 (complement factor H related 1)
- CFHR2 (complement factor H related 2)
- CFHR3 (complement factor H related 3)
- CPB2 (carboxypeptidase B2)
- CPN2 (carboxypeptidase N subunit 2)
- CYP2C8 (cytochrome P450 family 2 subfamily C member 8)
- CYP2C9 (cytochrome P450 family 2 subfamily C member 9)
- CYP8B1 (cytochrome P450 family 8 subfamily B member 1)
- F11 (coagulation factor XI)
- F12 (coagulation factor XII)
- F13B (coagulation factor XIII B chain)
- F2 (coagulation factor II, thrombin)
- F7 (coagulation factor VII)
- F9 (coagulation factor IX)
- FTCD (formimidoyltransferase cyclodeaminase)
- FUOM (fucose mutarotase)
- GCKR (glucokinase regulator)
- GLYCTK (glycerate kinase)
- GOLT1A (golgi transport 1A)
- GYS2 (glycogen synthase 2)
- HAAO (3-hydroxyanthranilate 3,4-dioxygenase)
- HAO1 (hydroxyacid oxidase 1)
- HJV (hemojuvelin BMP co-receptor)
- HPR (haptoglobin-related protein)
- HPX (hemopexin)
- HSD17B6 (hydroxysteroid 17-beta dehydrogenase 6)
- INHBC (inhibin subunit beta C)
- ITIH1 (inter-alpha-trypsin inhibitor heavy chain 1)
- ITIH3 (inter-alpha-trypsin inhibitor heavy chain 3)
- ITIH4 (inter-alpha-trypsin inhibitor heavy chain 4)
- KLKB1 (kallikrein B1)
- LEAP2 (liver enriched antimicrobial peptide 2)
- MASP2 (MBL associated serine protease 2)
- MAT1A (methionine adenosyltransferase 1A)
- MST1 (macrophage stimulating 1)
- MTHFS (methenyltetrahydrofolate synthetase)
- NR1I3 (nuclear receptor subfamily 1 group I member 3)
- OTC (ornithine transcarbamylase)
- PIPOX (pipecolic acid and sarcosine oxidase)
- PLA2G12B (phospholipase A2 group XIIB)
- PLG (plasminogen)
- PLGLB1 (plasminogen like B1)
- PLGLB2 (plasminogen like B2)
- PON1 (paraoxonase 1)
- PROC (protein C, inactivator of coagulation factors Va and VIIIa)
- RBP4 (retinol binding protein 4)
- SAA4 (serum amyloid A4, constitutive)
- SARDH (sarcosine dehydrogenase)
- SERPINA10 (serpin family A member 10)
- SERPINA11 (serpin family A member 11)
- SERPINA4 (serpin family A member 4)
- SERPINC1 (serpin family C member 1)
- SERPIND1 (serpin family D member 1)
- SERPINF2 (serpin family F member 2)
- SLC10A1 (solute carrier family 10 member 1)
- SLC13A5 (solute carrier family 13 member 5)
- SLC17A2 (solute carrier family 17 member 2)
- SLC22A7 (solute carrier family 22 member 7)
- SLC27A5 (solute carrier family 27 member 5)
- SLC2A2 (solute carrier family 2 member 2)
- SLC38A3 (solute carrier family 38 member 3)
- SLC38A4 (solute carrier family 38 member 4)
- SLCO1B1 (solute carrier organic anion transporter family member 1B1)
- ST20-MTHFS (ST20-MTHFS readthrough)
- TFR2 (transferrin receptor 2)
- THPO (thrombopoietin)
- UPB1 (beta-ureidopropionase 1)

Gene set: C2-AS1
